Organism: Homo sapiens
Source: Harmonizome dataset HPO Gene-Disease Associations
Set type: phenotype
Association: gene-phenotype associations by mapping disease genes to disease phenotypes
Measurement: association by data aggregation

Genes (13):
DAZ1, STEAP3, SYCP3, USP9Y, CFTR, SCP2, NANOS1, NR5A1, AR, BLM, TAF4B, ZMYND15, HFE

Set: azoospermia
A condition of suboptimal concentration of SPERMATOZOA in the ejaculated SEMEN to ensure successful FERTILIZATION of an OVUM. In humans, oligospermia is defined as a sperm count below 20 million per milliliter semen. (Experimental Factor Ontology, EFO_0000279)
Link: http://compbio.charite.de/hpoweb/showterm?id=HP:0000027
